# TMEM65

Organism: Homo sapiens
Source: miEAA, miRTarBase mature

microRNAs (35):
- hsa-let-7b-5p
- hsa-miR-1262
- hsa-miR-3116
- hsa-miR-33a-5p
- hsa-miR-3613-3p
- hsa-miR-3690
- hsa-miR-371a-5p
- hsa-miR-371b-5p
- hsa-miR-372-5p
- hsa-miR-373-5p
- hsa-miR-3913-3p
- hsa-miR-4432
- hsa-miR-4433a-3p
- hsa-miR-451b
- hsa-miR-4638-3p
- hsa-miR-4668-5p
- hsa-miR-4695-5p
- hsa-miR-4696
- hsa-miR-4701-3p
- hsa-miR-4733-5p
- hsa-miR-4768-3p
- hsa-miR-4793-3p
- hsa-miR-489-3p
- hsa-miR-508-5p
- hsa-miR-616-5p
- hsa-miR-6501-3p
- hsa-miR-6512-3p
- hsa-miR-661
- hsa-miR-6720-5p
- hsa-miR-6736-5p
- hsa-miR-6742-3p
- hsa-miR-6776-5p
- hsa-miR-6849-3p
- hsa-miR-766-3p
- hsa-miR-7703
